# glycyl-tRNA aminoacylation

Organism: Bos taurus
Source: Gene Ontology annotations
Aspect: biological process
Evidence codes: IEA electronic annotation

The process of coupling glycine to glycyl-tRNA, catalyzed by glycyl-tRNA synthetase. The glycyll-tRNA synthetase is a class-II synthetase. The activated amino acid is transferred to the 3'-OH group of a glycine-accepting tRNA.

Genes annotated directly (1):
- GARS1 (glycyl-tRNA synthetase 1): involved in, IEA

Identifier: GO:0006426
Parent terms: is a tRNA aminoacylation for protein translation
